# resistance to chemicals: decreased (fumonisin B1)

Organism: Saccharomyces cerevisiae S288C
Source: Saccharomyces Genome Database phenotype annotations

Genes whose perturbation gives this phenotype (4):
- VPS51 (Vps51p): null, classical genetics PMID:26357016
- VPS53 (Vps53p): null, classical genetics PMID:26357016
- VPS52 (Vps52p): null, classical genetics PMID:26357016
- VPS54 (Vps54p): null, classical genetics PMID:26357016

Parent terms: is a resistance to chemicals: decreased
